GATA3 (GATA binding protein 3)
Homo sapiens, ChEA3, ARCHS4 co-expression library

Content: the 300 genes whose expression follows the factor's most closely across public RNA-seq samples

Co-expressed genes (300):
KRT8 BCAS3 TRIM37 RPS6KB1 FOXA1 SPDEF PSMD6 SPTSSB ESRP2 NCOA3 ZNF217 STARD10 CACNG4 SMARCD2 MLPH KRT80 ESR1 CDH1 GRHL2 USP32 KRT18 XBP1 CSDE1 CYB561 SLC39A6
GSE1 LLGL2 GFRA1 TBC1D9 CELSR2 RBBP8NL KRT19 SSH3 HID1 SULF2 SH3GLB2 BRIP1 HSPB1 AKT1 TMEM64 EPN3 IRX3 GREB1 NHERF1 HEATR6 SACK1H APPBP2 EEF1A2 N4BP3 ALDH3B2
IQANK1 BMP7 ERBB3 CERS2 IGSF3 PIEZO1 CDC42BPG BCL9L NHSL3 PPDPF SLC2A4RG ZBTB42 GALNT6 JUP ZNF512B G6PD CLDN3 EMP2 BCAM EEIG1 PRMT6 MSX2 HIPK1 PPM1D IRX5
RHPN1 DOK7 TRPS1 STC2 RAB1B CACNA1H MYO5C ARRDC1 ENSA FKBP4 TFAP2C LMX1B HOXC13 PRLR SYTL2 CLTC SEMA3C IRS1 PREX1 SLC9A2 CORO1B TRIM33 TMEM132A NRAS NPEPL1
EFHD1 SREBF1 GNB2 APH1A PTPA PROM2 INHBB ANXA9 TMEM184A RAB25 SEC16A SCUBE2 PAK4 AP1M2 ULK1 ZNF703 SEMA4C CREB3L4 THOC7 CPT1A PAK2 RARG SF3B4 TTC39A PCNX3
DEGS2 CELSR1 RGL2 AP1S1 LRATD2 SAPCD2 ATP8A2P1 SEMA3F CANT1 CRABP2 ESRP1 KCTD3 MAZ ANKRD30A RTN4RL1 TSPAN15 SACK1B ELMO3 DDR1 SLC38A1 GJD3 DCPH1 TJP3 H2AJ EPHB4
ADAMTS19 EPPK1 CENPB RHBDF1 SPINT1 VANGL1 INPPL1 ZNF687 GIPC1 CAMSAP3 BICDL2 CDC50B NELFCD CYP4F23P JPT2 ARF3 RXRA SLC7A2 RHOD NMD3 VAPB SLC25A24 SCRIB RARA GRINA
EEIG2 NECTIN2 CASKIN2 LSR HOXC11 TPD52L1 TNRC18P1 PLCG1 RAD23B THEM6 KIFC2 DBNDD1 MUC1 EVPL LDOC1 ST14 WWP1 DLG5 NHERF2 GID8 FAM120A EVL TNRC18 RMND5B TMC4
TMEM150C CLIC3 DYNC2I2 DVL3 KCNK15 ABHD11 PARD6B NUMA1 TMPRSS13 DCLRE1B EIF3C TRAF7 PTPRF TSEN54 ZNRF1 PFDN4 CALCR ERMP1 MED13 SLC9A1 DYNLL2 KIF12 SULT2B1 CNOT12 PKP3
VPS37C COX6C PPP1R3D EEF1D ESPN CA12 SMIM14 NOC2LP1 ABCA12 UBE2Z LYPD3 SLC25A10 MREG FIBCD1 NPDC1 PIAS3 KDM2A PPP1R16A RET PRSS8 SLC5A6 PIK3R2 DLX3 MYH14 TFAP2A
HNRNPUL1 NACC1 ZNF664 EME2 CGN EPS8L2 EIF4G1 FTSJ3 PABPC1 FASN TAOK2 EPS8L1 ATP6V1B1 MARK2 VMP1 ADCY6 CHMP1A RAI1 PRPF6 ABCC11 PACS1 CCDC85C SPINT2 LY6E ADAM15
PCBP2 ZDHHC7 MTA1 LURAP1L ARHGEF16 PPP4C CBX4 CRACR2B TDRD5 HDGF ANAPC2 TBC1D9B RNF224 ABCC5 ENTPD2 GRHL3 FBP1 P2RY2 PIP PLEKHF2 INPP4B LSM14B LAMA5 BAMBI SOX13
